microRNA set: histone H3K9me2/H3K9me3 demethylase activity (GO:0140684)
Species: Mus musculus
Database: miEAA, GO Annotations indirect mature

microRNAs (4):
- mmu-miR-136-5p
- mmu-miR-3097-5p
- mmu-miR-24-3p
- mmu-miR-342-3p
